# ABC-type xenobiotic transporter activity

Organism: Bos taurus
Source: Gene Ontology annotations
Aspect: molecular function
Evidence codes: EXP inferred from experiment; IBA biological aspect of ancestor; IEA electronic annotation; ISS sequence or structural similarity

Catalysis of the reaction: ATP + H2O + xenobiotic(in) = ADP + phosphate + xenobiotic(out).

Genes annotated directly (5):
- ABCC1 (ATP binding cassette subfamily C member 1): enables, EXP PMID:12067707; IEA; ISS; IBA
- ABCC10 (ATP binding cassette subfamily C member 10): enables, IEA; IBA
- ABCC13 (ATP binding cassette subfamily C member 13): enables, IBA
- ABCC3 (ATP binding cassette subfamily C member 3): enables, IEA; IBA
- ABCG2 (ATP binding cassette subfamily G member 2): enables, IEA; ISS

Genes annotated directly: enables, IEA (22):
- ABCB11 (ATP binding cassette subfamily B member 11)
- LOC107131247 (ATP-binding cassette sub-family C member 4)
- LOC520016 (ATP-binding cassette sub-family C member 4)
- LOC509854 (ATP-binding cassette sub-family C member 4-like)
- LOC100847574 (ATP-binding cassette sub-family C member 4)
- LOC100299180 (ATP-binding cassette sub-family C member 4)
- RALBP1 (ralA binding protein 1)
- LOC100848700 (ATP-binding cassette sub-family C member 4)
- ABCA3 (ATP binding cassette subfamily A member 3)
- ABCC2 (ATP binding cassette subfamily C member 2)
- ABCC4
- ABCC11 (ATP binding cassette subfamily C member 11)
- LOC521568 (ATP-binding cassette sub-family C member 4)
- A0AAA9TZ11
- LOC515333 (ATP-binding cassette sub-family C member 4)
- ABCB5 (ATP binding cassette subfamily B member 5)
- LOC528412 (ATP-binding cassette sub-family C member 4)
- LOC101906567 (ATP-binding cassette sub-family C member 4-like)
- LOC523126 (ATP-binding cassette sub-family C member 4)
- ABCC5 (ATP binding cassette subfamily C member 5)
- LOC100337076 (ATP-binding cassette sub-family C member 4)
- LOC100337390 (ATP-binding cassette sub-family C member 4-like)

Identifier: GO:0008559
Synonyms: ATP-dependent xenobiotic transmembrane transporter activity; xenobiotic transmembrane transporting ATPase activity
Parent terms: is a xenobiotic transmembrane transporter activity; is a ABC-type transporter activity
